Organism: Mus musculus (genes given as human orthologs)
Source: Harmonizome dataset MPO Gene-Phenotype Associations
Set type: phenotype
Association: gene-phenotype associations from phenotyping studies of knockout mice
Measurement: association by various assays depending on phenotype

Genes (68):
- RUNX3 (RUNX family transcription factor 3)
- ZBTB46 (zinc finger and BTB domain containing 46)
- MAP3K14 (mitogen-activated protein kinase kinase kinase 14)
- FCER1G (Fc epsilon receptor Ig)
- CLEC4D (C-type lectin domain family 4 member D)
- TGFB1 (transforming growth factor beta 1)
- IL1RN (interleukin 1 receptor antagonist)
- FLT3LG (fms related receptor tyrosine kinase 3 ligand)
- CAMP (cathelicidin antimicrobial peptide)
- JAK3 (Janus kinase 3)
- TRAF6 (TNF receptor associated factor 6)
- FOXP3 (forkhead box P3)
- CD207 (CD207 molecule)
- IL10 (interleukin 10)
- NLRP10 (NLR family pyrin domain containing 10)
- CIITA (class II major histocompatibility complex transactivator)
- CLEC10A (C-type lectin domain containing 10A)
- STAT2 (signal transducer and activator of transcription 2)
- XCR1 (X-C motif chemokine receptor 1)
- AIRE (autoimmune regulator)
- IL34 (interleukin 34)
- CCL13 (C-C motif chemokine ligand 13)
- MYD88 (MYD88 innate immune signal transduction adaptor)
- SPPL2A (signal peptide peptidase like 2A)
- FLT3 (fms related receptor tyrosine kinase 3)
- IKZF1 (IKAROS family zinc finger 1)
- NFKB2 (nuclear factor kappa B subunit 2)
- LAIR1 (leukocyte associated immunoglobulin like receptor 1)
- CCR7 (C-C motif chemokine receptor 7)
- TNF (tumor necrosis factor)
- ITGB6 (integrin subunit beta 6)
- MYCL (MYCL proto-oncogene, bHLH transcription factor)
- TRPM4 (transient receptor potential cation channel subfamily M member 4)
- CSF1 (colony stimulating factor 1)
- XCL1 (X-C motif chemokine ligand 1)
- INPP5D (inositol polyphosphate-5-phosphatase D)
- IL15 (interleukin 15)
- IRF4 (interferon regulatory factor 4)
- RELB (RELB proto-oncogene, NF-kB subunit)
- IL18 (interleukin 18)
- FPR2 (formyl peptide receptor 2)
- TRAF3IP2 (TRAF3 interacting protein 2)
- IGHM (immunoglobulin heavy constant mu)
- CLEC4E (C-type lectin domain family 4 member E)
- F2RL1 (F2R like trypsin receptor 1)
- ITGB2 (integrin subunit beta 2)
- BCL3 (BCL3 transcription coactivator)
- PLA2G2D (phospholipase A2 group IID)
- BCL11A (BCL11 transcription factor A)
- CSF1R (colony stimulating factor 1 receptor)
- GPR183 (G protein-coupled receptor 183)
- ABCG1 (ATP binding cassette subfamily G member 1)
- SPP1 (secreted phosphoprotein 1)
- UACA (uveal autoantigen with coiled-coil domains and ankyrin repeats)
- MMP9 (matrix metallopeptidase 9)
- IL2RG (interleukin 2 receptor subunit gamma)
- TLR8 (toll like receptor 8)
- NFKB1 (nuclear factor kappa B subunit 1)
- MAVS (mitochondrial antiviral signaling protein)
- CX3CR1 (C-X3-C motif chemokine receptor 1)
- TNFSF11 (TNF superfamily member 11)
- PTPRC (protein tyrosine phosphatase receptor type C)
- TCF3 (transcription factor 3)
- TYROBP (transmembrane immune signaling adaptor TYROBP)
- ADA (adenosine deaminase)
- PTPN22 (protein tyrosine phosphatase non-receptor type 22)
- STK4 (serine/threonine kinase 4)
- BATF3 (basic leucine zipper ATF-like transcription factor 3)

Gene set: abnormal dendritic cell number
anomaly in the number of a cells of hematopoietic origin, typically resident in particular tissues, specialized in the uptake, processing, and transport of antigens to lymph nodes for the purpose of stimulating an immune response via T cell activation (Mammalian Phenotype Ontology, MP_0008125)
Link: http://www.informatics.jax.org/searches/Phat.cgi?id=MP:0008125
